Organism: Homo sapiens
Source: Harmonizome dataset GDSC Cell Line Gene Expression Profiles
Set type: cell line
Association: gene-cell line associations by differential expression of gene across cell lines
Measurement: gene expression by microarray

High expression (164):
TMEM144, GJA5, LCN1, TBXT, SPATA7, CASP7, PNMA1, PAK3, PART1, MOB4, CD55, ESM1, SCCPDH, SLC39A8, CRLF2, ABCA8, MAP2K6, GALC, PAPPA2, TMX4, EPB41L3, RGS2, MOAP1, RFK, ANO3,
PDE1A, NT5C2, COL8A1, HEATR1, ANTXR1, SDHC, GLCE, CCDC68, NSUN3, ADGRG3, LGALS8, DTWD1, CDH13, MTHFD2L, GKN1, COL4A6, PPP1R3C, MAFK, CREM, PDE4B, RAB3B, GLA, SERPIND1, DAZL, PRKAA2,
AADAC, GREM2, OLFML2A, HR, ABCC9, SLC16A4, STX4, IL6, LGI1, SMOX, PITPNC1, PLCB1, FST, RAB20, KCNMB4, STK16, CHL1, LIN7A, SOCS3, LAMA1, SOD2, EID1, CLMN, PLAC4, SEPTIN10,
PDE4D, MINPP1, SLC22A4, P3H2, NLGN4Y, TALDO1, CPS1, CTSL, PAPPA, IARS2, CRYGA, ABCC2, NQO2, CSF2RA, CD226, SLC7A11, SH2D2A, TESC, SLC19A3, ARL4D, SATL1, TDP2, CTSC, AVPI1, SEMA3D,
GLRX, CRTC3, COL5A2, MRPS2, METTL9, KYNU, PAEP, TOR3A, DOCK4, RIT1, SMAD2, HAL, TREM1, DYNC1H1, PLD1, TANK, DLG2, PTPN14, TOB1, CXCL1, SUPT7L, ADGRG2, CREG1, AGA, GHITM,
ADARB1, MBTPS2, ARMCX3, AGFG1, SLC25A6, IL18R1, PGD, DYNC1LI2, AKR1B10, IFNW1, RIC8B, RPAIN, PSD3, RHOB, TNR, UCHL5, PDE3A, SLC16A6, SLC9A2, EIF5, TIMP1, SLC7A2, NAE1, UGGT2, QTMAN,
NUDT6, CNIH1, MRPS16, BABAM2, KCNK2, WASHC4, PDK4, NRCAM, BMP6, CAVIN2, CSTF2, KLF4, NUDT13, DRD5

Low expression (343):
NOC2L AURKB NAG18 MCM5 NEB SLC15A1 CENPE BUB1 CAT PLK1 NCAPH IFNA2 OR12D3 FLT3LG AKR1D1 SMR3A DFFB KIF15 AP4E1 MCM4 CDCA8 RAD51AP1 SLCO1B1 PTTG3P HNRNPUL1
PRIM2 ZNF257 KLF1 LPAR4 RNF111 CYP7B1 ABI3BP CHCHD2 CDCA3 OPRM1 PIP SARDH SF3B2 HMGB2 BATF3 CPSF1 MCM10 CXCL13 ADAM21 RAD21 MGAT4A ARMC9 TCOF1 F13B GMEB1
UGT2A1 DAZAP1 PTTG1 KIFC1 E2F1 CIT TRMT9B ADAM29 HOXC8 KLHL28 SAGE1 TOPBP1 ASF1B KIF2C HNRNPA3P1 ADCY10 EYA3 DCX PCK1 GRM7 XRCC3 CDC45 ASPM C8A U2AF2
AGT UBE2C TK1 CEP55 NCAPG HMMR CCT6A DSCC1 ZBTB40 CCL21 EHF TTTY1 GTSE1 PLA2G1B ZNF444 FOXI1 WBP11 CD200 ZNF451 C2CD5 XRCC2 FBXO5 GINS4 FARSA SLC66A1
MYBL1 CALR B3GNT2 MCM3 RNF38 RNASE2 CCNB1 FOXM1 CDK2 POU3F4 HAND1 TTK BIRC5 GUCY1A1 TOP2A IL2RA OSBPL7 AMPD1 RBX1 RECQL4 TPX2 WEE1 HCN4 ANKRD53 RNASEH2A
IGFLR1 NEK2 CENPA TCF20 ZNF107 BRPF1 RFWD3 RAD51 SHCBP1 CEP131 BANF1 GPR88 SNRPA NR1H4 POLD3 TNFRSF8 MKRN3 CACNA1C IL37 GCAT DDX17 RAD9A OR2F1 STRN4 CTNNBIP1
DVL3 BRCA1 RERE NUP62 SMC4 CCNE2 PCDHGA10 ACKR1 ZNF710 LIME1 CCNF KIF20A SOX21 CBY1 HMGN2 USP5 CDC6 DNAAF1 PKD2L2 RASSF7 TM7SF2 GPC4 MKI67 RAD54L OAS2
PILRA TMEM160 CFAP44 EPS15P1 NFRKB NTNG1 TCF7L1 CLN6 MVD PCDHGB6 PTAFR CDC20 CKS2 LRRC2 ICOS ATP1A2 GPBP1L1 SPO11 KCNJ1 PMP2 CCL2 GNRHR COX8A KRTAP4-7 CBFA2T3
SIPA1L3 CHAF1B DGKZ HIPK1 C1QTNF3 NDC80 ODF2 POLQ HDAC1 MYOZ2 ZNF85 ZNF675 KIF4A SCGB1A1 CTNNA2 UGT2B17 KCNIP4 MAP4K1 CD33 STIL SH3BP2 PLK4 CLCN2 SUV39H1 ANKRD26
GINS2 SMCP VRK1 STXBP6 DACH1 BLM GABRR1 NPPB MELK RRM2 UPF1 ZNF34 MSL2 NPAT ARFGAP2 MGAT4C ERBB3 FANCG CNOT3 PRKD2 LIPE MCM2 MTUS2 NAV1 GABARAPL3
FEN1 KLRC4 SPAG5 OIP5 NFASC MARK2 SCN8A MAD2L1 SART1 MGC2889 TROAP RAB5B MRAS STMN3 CFL1 CENPU ILF3 PNLIPRP2 COPE TAS2R4 TRIM10 ATP1A3 KCNJ10 NELL1 ESPL1
DDB1 FRMPD1 STX17 RACGAP1 CALM3 NACA2 NIPAL2 IL11RA RUNDC3B CLEC4E NOVA2 SF3A2 CENPM FAM53C PBK APOLD1 MEPE ADRA1B KNTC1 VOPP1 GCDH CYP2J2 MACF1 DLGAP5 CTDNEP1
RRM1 ATP8B3 PUF60 NUSAP1 E2F8 GINS1 KIF11 KIF20B BUB1B SLCO1A2 RSF1 NASP CKM PLP1 PDYN CCNA2 ZNF682 KHSRP CCNB2 MYO3A POLD1 CTAG2 ANGPTL3 SMARCB1 CDC25C
BSDC1 SSRP1 AP1B1 MOBP IFNA16 UQCR10 CENPF WIZ BRCA2 EPS15 WNT1 LSM7 TRERF1 CABIN1 MCM7 ITGB7 ROCK1 PRC1

Gene list: NCI-H460
